Organism: Mus musculus
Source: MSigDB 2026.2.Mm, GO biological process

Members (30):
Abhd4, Abhd5, Abhd8, Agpat1, Agpat2, Bscl2, Dgka, Dgkb, Dgkd, Dgke, Dgkg, Dgkh, Dgki, Dgkk, Dgkq, Dgkz, Gpam, Gpat2, Lipc, Liph, Lipi, Lpin1, Nr1h4, Pla2g10, Pla2g3,
Pla2g6, Pld1, Pld2, Pnpla3, Sh3glb1

Gene set: GOBP_PHOSPHATIDIC_ACID_METABOLIC_PROCESS
phosphatidic acid metabolic process
Exact source: GO:0046473
